# ZBTB6 (zinc finger and BTB domain containing 6)

Organism: Homo sapiens
Source: ChEA3 tissue library, cervix
Content: genes co-expressed with the factor in samples of this tissue

Co-expressed genes (300):
KLHL9, TMX2P1, NCBP2, NANP, FEM1B, BBS10, BAG5, PLK4, CIP2A, RANBP6, ALKBH8, POLR3F, MARCHF5, MGME1, BORA, BLOC1S5-TXNDC5, DUS4L, BCLAF1, RP11-140L24.4, MSANTD4, RTTN, ZBTB33, UHMK1, UTP15, DEPDC1,
SOCS4, SOCS6, BIVM, SMAD5, METTL4, SIKE1, RP11-761N21.2, EXOC8, WDR53, RP11-326C3.16, ABITRAM, ZNF322P1, ZNF146, ZNF443, GUF1, RBM27, SS18, OTUD6B, GLMN, FKTN, PLPP6, PPP1R3D, MFSD8, PRELID3B, BIVM-ERCC5,
C4orf46, SET, VMA21, MIS12, DPP8, TTK, SMARCAD1, FAR1, PABIR1, RAD54B, UBA5, ARPP19, CDC7, ZBTB34, ABHD10, SERTAD4, ZNF749, CARNMT1, MSL2, IMPACT, RPL36AP15, RP3-468K18.6, TRUB1, SERP1, KIF5B,
NUF2, FASTKD2, DIMT1, LIG4, KATNAL1, ZNF132, GNPDA2, ADAMTS6, TOPORS, ZBTB11, MANEA, ASAH2, SMIM13, FAM199X, JRKL, CDV3, RWDD4, SLC25A46, PRIMPOL, NCAPG, RFC3, URI1, CTSE, LRRC58, POLR3G,
GPR180, ARL5A, MZT1, CEP170P1, ARL6, PDZD8, XPO4, ZNF189, RLIG1, NUDT21, ZFP69, PTPN20, ASAH2B, ZFYVE9, SKIC3, ZFP91, PRKAB2, CBX3, RPE, THAP12, ARSJ, ZBTB24, MBLAC2, EXOC5, RUMY4,
PLAA, ERCC6L, PURA, TP53RK, TGDS, BBS12, CGGBP1, SLC26A2, ELK4, PPAT, FBXO45, PTAR1, CDK1, ZNF770, GSK3B, ECT2, EFCAB7, VCPIP1, MTX3, NAA50, OPA1, MIB1, RAD23B, FRRS1, C18orf54,
CKAP2, FASTKD1, METAP1, EPB41L4B, KIF14, CKAP2L, FZD6, SRSF1, GSTCD, HYCC1, FXR1, CEP97, HNRNPDL, PPP4R3B, SPIN1, FBXO5, VN1R83P, DDHD2, TMED8, ANKRD50, AC107982.4, SPTSSA, HMGXB4, PDS5A, COG3,
MTERF3, ZNF510, PTPN11, POT1, ZNF148, TOMM70, TWF1, POLR2B, SLC35G1, CD2AP, PDCD2, TIGD2, PURB, HMGN1, TRAPPC6B, GPSM2, NUFIP2, SCYL2, YOD1, GPD2, HCFC2, TRMT5, KAT14, FBXO30, C6orf120,
PAICSP1, NUP54, CCNA2, EQTN, BMI1, CMPK1, SSR3, MAPK8, TBL1XR1, KIF2A, MTMR2, YES1, DBF4, TMTC3, ZXDB, C10orf88, ATL2, CHUK, CAMSAP2, RAP2A, SPCS3, CUL2, ARL9, LRRC40, ANAPC4,
KIF13A, CAND1, LGALSL, TLCD4-RWDD3, PDIK1L, SSX2IP, PPP4R3A, MELK, YME1L1, RAD21, IPPK, DESI2, ZHX1, AC008522.1, MFN1, FANCM, KLHL27, ERI2, MINDY3, NEDD1, G3BP2, DEK, ACTR2, C2orf69, ZNF112,
ARHGAP5, PRORP, CSE1L, PAPOLA, CCP110, NUDT16L2P, ZGRF1, ORC2, ELP1, RMP64, RHEBP2, CCDC43, BMS1P16, TAF5L, STK17A, NUCKS1, PCNP, CLDN12, NAE1, ZBTB41, ZBTB1, ANKIB1, TPP2, SOCS5, AMD1,
GNG12, ETAA1, PYURF, MAD2L1, ASB14, UBE2K, BUB3, AP5M1, NCK1, DNM1L, LVRN, HMGN2P31, TMEM237, NCKAP1, PI4K2B, LIN9, IFT80, SIX4, CRLS1, POLE2, RP11-568G11.4, ALG2, TRMT13, TEX30, SYCP2L
